Disease: Precursor T cell lymphoblastic leukemia/lymphoblastic lymphoma
Species: Homo sapiens
Database: DisGeNET, all sources
UMLS: C1301359
Class: Neoplastic Process

Score below 0.1, mostly text-mined (20):
- FLT3 (fms related receptor tyrosine kinase 3)
- PDGFRA (platelet derived growth factor receptor alpha)
- BCR (BCR activator of RhoGEF and GTPase)
- CD1A (CD1a molecule)
- CUX1 (cut like homeobox 1)
- FGFR1 (fibroblast growth factor receptor 1)
- IGF1 (insulin like growth factor 1)
- KIT (KIT proto-oncogene, receptor tyrosine kinase)
- KMT2A (lysine methyltransferase 2A)
- MME (membrane metalloendopeptidase)
- MPO (myeloperoxidase)
- NOTCH1 (notch receptor 1)
- NOTCH3 (notch receptor 3)
- PSMB5 (proteasome 20S subunit beta 5)
- PTEN (phosphatase and tensin homolog)
- PTPN11 (protein tyrosine phosphatase non-receptor type 11)
- PTPRC (protein tyrosine phosphatase receptor type C)
- CXCR4 (C-X-C motif chemokine receptor 4)
- GDE1 (glycerophosphodiester phosphodiesterase 1)
- FIP1L1 (factor interacting with PAPOLA and CPSF1)
